Organism: Homo sapiens
Source: Enrichr library Rare Diseases AutoRIF ARCHS4 Predictions
Set type: genes associated with a disease
Resource: https://amp.pharm.mssm.edu/geneshot/

Genes (200):
ABCD1, ACP5, ACSL1, ADA2, ADAM8, ADGRE2, ADORA2A, AMPD3, AP5B1, APOBR, AQP9, ARAP1, ARRB2, BCL3, C1QA, C1QC, C3AR1, C5AR1, CAPG, CCR1, CCR5, CCRL2, CD14, CD163, CD274,
CD4, CD68, CEBPB, CHST11, CHST15, CLEC4E, CMKLR1, CREG1, CSF1R, CSF2RB, CTSB, CTSD, CTSH, CTSS, CTSZ, CXCL16, CYBA, CYBB, CYTH4, DHX58, DRAM1, EFHD2, EHBP1L1, EHD1, ELF4,
ELL, EMILIN2, FCER1G, FCGR2B, FCGRT, FGR, FMNL1, FOLR2, FPR3, FTL, GAA, GBP2, GM2A, GMIP, GNAI2, GPR132, GPR84, GRAMD1A, GRN, HCK, HCLS1, HELZ2, HK3, HLA-A, HLA-B,
HLA-DRB1, ICAM1, IER3, IFI30, IFIT3, IFNGR2, IL10RA, IL1RN, IL6R, IRAK2, IRF5, IRF7, ITGAX, LACTB, LAMP1, LAP3, LAPTM5, LCP1, LGALS9, LGMN, LILRA6, LILRB1, LILRB2, LILRB3, LILRB4,
LILRB5, LITAF, LRRC25, LYN, MAN2B1, MAPKAPK2, MGAT1, MMP19, MMP9, MOB3C, MPEG1, MSC, MX2, MYO9B, NADK, NCF1, NCF1B, NCF1C, NCF2, NFKB1, NFKB2, NFKBIE, NINJ1, NOD2, NPL,
OAS1, OAS2, OASL, OGFR, OSCAR, PARP10, PARP12, PFKFB3, PIK3AP1, PIK3R5, PILRA, PIM3, PLAUR, PLEKHO1, PLEKHO2, PPP1R18, PRKCD, PSAP, PTAFR, PTPN1, RAB20, RAB35, RAB7B, RAPGEF1, RELB,
RHOG, RNF19B, RPS6KA1, SBNO2, SECTM1, SIGLEC1, SIGLEC9, SIRPA, SLAMF7, SLC15A3, SLC2A6, SLC43A2, SLC43A3, SMAP2, SOCS3, SOD2, SPHK1, SPI1, SQOR, SRC, STAB1, STAT6, STK40, STX11, STXBP2,
TAP1, TCIRG1, TGFB1, THEMIS2, TICAM1, TLR2, TLR4, TLR8, TMEM127, TNFAIP2, TNFRSF14, TNFRSF1B, TNIP1, TOM1, TRAF1, TRIM25, TYMP, TYROBP, UNC93B1, VASP, VAV1, VSIG4, WAS, ZC3H12A, ZNFX1

Gene list: Pillay syndrome
